Organism: Dictyostelium discoideum
Source: Gene Ontology annotations
Aspect: cellular component
Evidence codes: IBA biological aspect of ancestor; IEA electronic annotation; ISS sequence or structural similarity

Genes annotated directly (4):
- DDB_G0267638 (CHR group protein): part of, IEA
- DDB_G0287727 (hypothetical protein): part of, IEA; IBA
- DDB_G0288747 (myb domain-containing protein): part of, IEA; IBA
- tra1 (PIKK family protein kinase): part of, IBA; ISS PMID:16243037

Genes annotated directly: part of, IBA (7):
arpD, DDB_G0271948, DDB_G0271982, DDB_G0274581, DDB_G0283075, DDB_G0284641, DDB_G0285275

GO term: NuA4 histone acetyltransferase complex
A complex having histone acetylase activity on chromatin, as well as ATPase, DNA helicase and structural DNA binding activities. The complex is thought to be involved in double-strand DNA break repair. Subunits of the human complex include HTATIP/TIP60, TRRAP, RUVBL1, BUVBL2, beta-actin and BAF53/ACTL6A. In yeast, the complex has 13 subunits, including the catalytic subunit Esa1 (homologous to human Tip60).
Identifier: GO:0035267
Synonyms: TIP60 histone acetylase complex; TIP60 histone acetyltransferase complex
Parent terms: is a H4/H2A histone acetyltransferase complex
